microRNA set: protein localization to astral microtubule (GO:1902888)
Species: Rattus norvegicus
Database: miEAA, GO Annotations indirect mature

microRNAs (1):
rno-miR-290
